RORB+ PTPN3+ Layer 2-3 Glutamatergic Neuron CL0000679
Homo sapiens, Enrichr library Azimuth Cell Types 2021

Set type: marker genes of a cell type
Resource: https://azimuth.hubmapconsortium.org/

Genes (10):
- COL5A2 (collagen type V alpha 2 chain)
- GRIA1 (glutamate ionotropic receptor AMPA type subunit 1)
- GRM1 (glutamate metabotropic receptor 1)
- GULP1 (GULP PTB domain containing engulfment adaptor 1)
- NTNG1 (netrin G1)
- PEX5L (peroxisomal biogenesis factor 5 like)
- POU6F2 (POU class 6 homeobox 2)
- PTPN3 (protein tyrosine phosphatase non-receptor type 3)
- RMST (rhabdomyosarcoma 2 associated transcript)
- RORB (RAR related orphan receptor B)
